Relations of Homo sapiens RPS10P4 in curated interaction databases, through Pathway Commons

RPS10P4 interacts with EWSR1 (BioGRID) [PMID 24999758].